Organism: Homo sapiens
Source: Harmonizome dataset DisGeNET Gene-Disease Associations
Set type: disease
Association: gene-disease associations curated from genetic association studies
Measurement: genetic association by data aggregation from genome-wide association and other genetic association studies

Genes (9):
- ADIPOQ (adiponectin, C1Q and collagen domain containing)
- CDKN2A (cyclin dependent kinase inhibitor 2A)
- CDKN2B (cyclin dependent kinase inhibitor 2B)
- MBD2 (methyl-CpG binding domain protein 2)
- MIB1 (MIB E3 ubiquitin protein ligase 1)
- MKI67 (marker of proliferation Ki-67)
- STMN1 (stathmin 1)
- TNKS (tankyrase)
- ZBTB7C (zinc finger and BTB domain containing 7C)

Set: Atypical Meningioma
Link: https://www.disgenet.org/browser/0/1/0/C0431122
